Cell type: Cdica, Kidney
Species: Mus musculus
Database: singleCellBase
Papers: Fluid-electrolyte homeostasis requires histone deacetylase function
Tissue: Kidney

Markers, PMID 32673289 (2):
- Aqp6 (aquaporin 6)
- Slc4a9 (solute carrier family 4, sodium bicarbonate cotransporter, member 9)
